# GO0030868 smooth endoplasmic reticulum membrane

Organism: Homo sapiens
Source: miEAA, miRWalk GO mature

microRNAs (9):
hsa-miR-103a-3p, hsa-miR-124-3p, hsa-miR-193b-3p, hsa-miR-26b-5p, hsa-miR-30a-5p, hsa-miR-335-5p, hsa-miR-375-3p, hsa-miR-378a-3p, hsa-miR-93-5p
